# microphthalmia with limb anomalies

Organism: Xenopus tropicalis
Source: Alliance of Genome Resources disease annotations
Evidence codes: IEA electronic annotation

A syndrome that is characterized by autosomal recessive inheritance of bilateral or unilateral clinical anophthalmia or microphthalmia and synostosis, syndactyly, oligodactyly and/or polydactyly that has material basis in homozygous mutation in the SMOC1 gene on chromosome 14q24.

Associated genes (1):
- smoc1 (SPARC related modular calcium binding 1): implicated via orthology, IEA based on SMOC1 (Hsa), Smoc1 (Mmu)

Identifier: DOID:0060861
Synonyms: anophthalmia-syndactyly; anophthalmia-syndactyly syndrome; anophthalmia Waardenburg syndrome; Anophthalmos-syndactyly; anophthalmos with limb anomalies; MLA
Parent terms: is a autosomal recessive disease; is a Waardenburg syndrome
